Regulator: SHOX (SHOX homeobox)
Species: Homo sapiens
Database: RegNetwork

Targets (4):
- FGFR3 (fibroblast growth factor receptor 3)
- CSNK2A1 (casein kinase 2 alpha 1)
- NPPB (natriuretic peptide B)
- ACAN (aggrecan)
